Organism: Homo sapiens
Source: Harmonizome dataset Reactome Pathways
Set type: pathway
Association: protein-pathway associations from curated pathways
Measurement: association by literature curation

Genes (9):
CCT8, CCT5, CCT6A, ACTB, TCP1, CCT4, CCT3, CCT7, CCT2

Gene set: Folding of actin by CCT/TriC
Link: http://www.reactome.org/PathwayBrowser/#/R-HSA-390450
